Organism: Homo sapiens
Source: Enrichr library Rummagene signatures
Set type: gene sets mined from supplementary tables of open-access papers
Resource: https://rummagene.com/

Labelled up (13):
FOS, SGK1, ZDBF2, KRT18, NUDT13, APOD, IL7R, MCM9, NR4A2, LRRFIP1, DEXI, DEFB109B, TIPARP

Gene set: PMC5100803-hyp-68-1424-s001.docx-18-Top Genes Up-Regulated
Study: PMC5100803
